# PMC5815852-elife-30842-fig2-data5.xls-down To 90 Mg kg-Unnamed 1

Organism: Homo sapiens
Source: Enrichr library Rummagene signatures
Set type: gene sets mined from supplementary tables of open-access papers
Resource: https://rummagene.com/

Labelled down (448):
AARD, ABCB4, ABCB6, ABCG4, ABHD16B, ACBD6, ACRV1, ACSBG2, ACTL7A, ACTL7B, ACTRT2, ADAM32, ADCY10, AGPAT4, AHSP, AK8, AKAP12, AKAP3, AKAP4, ALAD, ALAS2, ALDH1A1, ALLC, ALYREF, ANK1,
ANLN, AQP1, AQP11, AQP7, AQP7B, AQP7P3, AQP9, ARF5, ART4, ASNS, ATF4, ATL3, ATP8B3, AURKA, BACH2, BAG5, BBS5, BEX4, BIRC5, BLM, BLVRB, BOLA3, BSDC1, C1QTNF12, C1QTNF4,
CA2, CABYR, CAGE1, CALM2, CAPZA3, CARHSP1, CATSPER2, CATSPER4, CBY2, CCDC185, CCDC54, CCDC92, CCNB1, CCNE1, CCNE2, CCP110, CCT6B, CDC20, CDCA2, CDCA3, CDCA8, CDK1, CDK2, CDKN2C, CDR2,
CDT1, CENPA, CENPL, CENPN, CENPP, CEP83, CFAP263, CGNL1, CHAF1A, CHAF1B, CHORDC1, CHURC1-FNTB, CITED4, CLDN11, CLGN, CLSPN, COX8C, CPEB2, CSTL1, CTSE, CXCR4, CYP17A1, CYTH3, DAPK2, DBF4,
DDX25, DEDD2, DEK, DEPDC1B, DHRS11, DIAPH3, DKKL1, DMTN, DNAAF1, DNAJB1, DNAJB13, DNAJB2, DNAJB8, DNAJC5B, DNAJC5G, DNALI1, DPEP3, DPY30, DRC2, DYNLRB2, DYNLT2, DYRK3, E2F1, E2F2, EFCAB6,
EID3, EIF2AK1, EMILIN2, ENDOD1, EPB41, EPOR, ERMAP, ESCO2, EZH2, FABP9, FAHD1, FAM117A, FAM187B, FAM8A1, FANCD2, FBP1, FBXO7, FCHO1, FECH, FEN1, FHDC1, FHL5, FIGNL1, FKBP4, FN3K,
FNTB, FZR1, GADD45A, GALNTL5, GAPDHS, GCH1, GCLM, GDPD3, GFI1B, GID8, GIMAP7, GIMAP8, GKAP1, GLRX5, GPD2, GPR171, GSG1, GSTM1, GSTM5, GSTO2, GTPBP4, GTSF1L, GYPA, GYPB, GYPC,
GYPE, H1-7, H2AC12, H2AC20, H2AC21, H2AC4, H2AC8, H2AX, H2AZ1, HACE1, HAGH, HASPIN, HAT1, HDGF, HEMGN, HMGB2, HSPA1L, HSPA2, HSPA8, IBTK, ICAM4, INSL6, ISCA1, ISG20, JOSD2,
KCNN4, KCTD19, KCTD20, KEL, KIF11, KIF22, KIF23, KIF2B, KIF2C, KIF4A, KIF4B, KLF1, KLHL10, KNTC1, LAT, LDHC, LKAAEAR1, LMNA, LMNB1, LPCAT3, LRRC34, LRWD1, LSM12, LYAR, LYPD4,
LYZL1, LYZL2, LYZL4, LYZL6, MAD2L1, MCM10, MCM2, MCM3, MCM4, MCM5, MCM6, MCM7, MDH1B, MFAP3L, MGST3, MICAL3, MLF1, MNS1, MORN5, MPP1, MS4A13, MTHFD1, MYCBPAP, MZT2A, MZT2B,
NASP, NCAPD2, NCAPD3, NCAPH, NFE2, NIPA1, NLRP14, NME5, NPHP1, NT5C1B, NT5C1B-RDH14, NT5C3A, NUDT4, NUSAP1, NXPE2, NXPE4, OAZ3, ODC1, ODF1, ODF2, ODF4, ORC6, PACRG, PAPOLB, PBK,
PDRG1, PDZK1, PDZK1IP1, PDZK1P1, PFKM, PFN3, PGAM2, PGK2, PGP, PHF5A, PHF7, PHKG2, PIF1, PIGQ, PIP5K1B, PIWIL1, PLAAT5, PLCZ1, PLK1, POLE3, PPID, PPOX, PPP1R15A, PPP2R2D, PRC1,
PRDX2, PRDX3, PRM3, PRPS1L1, PSMC3IP, PSMF1, PTDSS2, PUDP, QRICH2, RABGGTB, RAD23A, RAD54L, RANBP10, RANGAP1, RANGRF, RB1, RBM38, REEP6, RFC4, RFX2, RGCC, RHAG, RHNO1, RIIAD1, RNF11,
RNF133, RPA3, RPAIN, RRM1, RRM2, RSPH1, SAMD11, SAMD14, SCCPDH, SIVA1, SLC25A37, SLC25A38, SLC38A5, SLC4A1, SLC66A2, SLC6A13, SLC6A9, SLFNL1, SMCP, SMOX, SNCA, SNX15, SOCS7, SORD, SPACA3,
SPACA9, SPAG6, SPATA19, SPATA20, SPATA3, SPATA33, SPATA6, SPC25, SPHK1, SPINK2, SRPK2, SRPK3, SSBP3, SSX2IP, ST3GAL5, ST3GAL6, ST6GALNAC2, STAG3, STARD10, STIP1, SUFU, SUGP2, TAL1, TAPT1, TCEA2,
TCEAL8, TCF19, TCFL5, TCP1, TCP11, TDRD6, TEKT1, TEKT3, TEX22, TFDP1, TFDP2, TFDP3, TFRC, TIPIN, TK1, TLCD4, TMCC2, TMCO5A, TMEM120B, TMEM14B, TMEM14C, TMEM14DP, TMEM14EP, TMEM33, TMEM45B,
TMEM53, TMEM97, TMOD1, TNP1, TNP2, TOP2A, TPGS2, TRA2A, TRAK2, TRIM10, TRIM36, TRIM59, TSNAXIP1, TSPAN33, TSPAN8, TSPO2, TSSK6, TTC29, TTC39A, TUBB, TUBB4B, TULP2, TXNDC2, TXNDC8, TXNRD2,
TYMS, UBAC1, UBE2K, UBE2O, UBQLN3, UBQLNL, UHRF1, UROD, UROS, USP2, USP50, USP7, VDAC3, VKORC1L1, VOPP1, VPREB3, WBP11, WBP2NL, YBX2, YBX3, ZBBX, ZNRF4, ZPBP

Study: PMC5815852
